# response to ischemia

Organism: Sus scrofa
Source: Gene Ontology annotations
Aspect: biological process
Evidence codes: IDA direct assay; IEA electronic annotation; ISS sequence or structural similarity

Any process that results in a change in state or activity of an organism (in terms of movement, secretion, enzyme production, gene expression, etc.) as a result of a inadequate blood supply.

Genes annotated directly (2):
- GJA1 (gap junction protein alpha 1): involved in, IDA (occurs in cardiac muscle cell) PMID:15919068
- POPDC1 (popeye domain cAMP effector 1): involved in, ISS; IEA

Genes annotated directly: involved in, IEA (10):
ABRAXAS2 ATP5IF1 CSF1 CSF1R EGR1 GPR35 NDNF NPPC TIGAR TREM2

Identifier: GO:0002931
Parent terms: is a response to stress
